Organism: Nakaseomyces glabratus CBS 138
Source: Candida Genome Database phenotype annotations

Genes whose perturbation gives this phenotype (1):
- ABF1 (DNA-binding protein ABF1): reduction of function, haploid, classical genetics PMID:34946988

Phenotype: silencing: abnormal
Repression of transcription by altering the structure of chromatin, e.g. by conversion of large regions of DNA into an inaccessible state often called heterochromatin.
